Organism: Homo sapiens
Source: DoRothEA, low-confidence levels D and E
Confidence scale: A (highest, curated) to E (lowest, predicted from motifs or co-expression)

Confidence E, positive mode of regulation (303):
AAGAB, ABRACL, ADAT2, ADGRG5, ADPGK, AGMAT, AGPAT5, AK2, ALDH18A1, ALDH1L2, ALG14, ALG5, ALG6, AMMECR1, AMPD1, ARHGAP11B, ARL1, ARPC3, ASAH2B, ATG4A, AURKA, BCL2L15, BHLHA15, BLK, BLM,
BLNK, BLOC1S2, BORA, BRCA2, BTLA, C11orf24, C19orf48P, C1GALT1, C1orf159, C3orf52, CAAP1, CAPN5, CAPZA1, CARNMT1, CASK, CCDC34, CCDC88C, CD180, CD27, CD38, CD79A, CDC45, CDC6, CDC7, CENPF,
CENPK, CEP83, CHD1L, CHEK2, CIAO2A, CIBAR2, CIP2A, CLN6, CLPTM1L, COPB2, CPNE5, CRACR2A, CSTF3, CYB561, CYB5R2, CYBA, CYRIB, DCAF13, DDIAS, DDOST, DDX52, DENND2D, DERL3, DHX57, DNAH5,
DNAJB11, DNAJC10, DNMT1, DPY19L3, DTL, DUS2, E2F2, EAF2, EARS2, EDEM1, EEF1AKMT3, ELMO3, EME1, EMG1, EML4, ENC1, ENTPD7, ERLEC1, EXO1, EZH2, F12, FANCA, FANCI, FARSB, FBXW7,
FCRL2, FCRL5, FDXACB1, FKBP10, FKBP11, FKBP14, FMN1, GAS7, GEN1, GINS2, GINS4, GLB1L, GLDC, GMPPB, GNL3, GOLM1, GPATCH2, GSS, GYPE, HELLS, HM13, HPDL, HSH2D, IBTK, IGLL5,
IKBKE, IKZF1, IL2RG, IL7R, IQCH, IRF4, ITPA, ITPRIPL1, JCHAIN, JSRP1, KATNB1, KCNA3, KIF11, KLHL6, KNTC1, KYAT3, LAMP3, LAX1, LCTL, LINS1, LRRK1, LSM8, LSP1, LTF, MACROH2A1,
MAGED1, MAGOHB, MARCHF1, MCTP2, MEI1, MESD, METTL1, MND1, MPDU1, MPHOSPH6, MPZL1, MRTO4, MSTO1, MYO19, MZB1, NAT10, NDC1, NDC80, NEK8, NIP7, NME1, NUF2, NUGGC, NUP50, NUP62CL,
NXT2, OSTC, OXNAD1, PARP15, PARPBP, PASK, PCLAF, PDK1, PDSS1, PFAS, PGM3, PIGO, PIM2, PLPP5, PMM2, PNOC, PNPLA3, PODXL2, POLE2, POLR3G, POU2AF1, PRDM1, PRDX4, PTK7, PYCR1,
RAB36, RAB3B, RAD51AP1, RARS1, RBX1, RCN3, RFC3, RFT1, RIN1, RPGRIP1L, RPS6KA1, RRBP1, RUVBL1, SCLT1, SEC11C, SEC23B, SEC24D, SEC61A1, SEC61B, SEC61G, SEL1L3, SERP1, SFXN1, SFXN2, SH3BP1,
SHCBP1, SLAMF7, SLC10A7, SLC12A8, SLC1A1, SLC25A23, SLC30A7, SLC35A2, SLC35B4, SLC35D4, SLC35F2, SLC38A5, SLC39A8, SLC5A1, SLC67A2, SNRPD1, SNRPD3, SNRPF, SPAG4, SPC25, SPCS3, SPON1, SRP19, SRP54, SRPRB,
SSR1, SSR2, SSR3, SSR4, STARD5, STIL, SUSD1, TCTN3, TENT5C, TEX9, TFG, TLCD1, TMED2, TMED3, TMED9, TMEM106A, TMEM144, TMEM156, TMEM39A, TMEM45A, TMX2, TNFRSF11A, TNFRSF13B, TNFRSF17, TNFRSF18,
TOR3A, TPM3, TRABD2A, TRAIP, TRIM14, TRIP13, TTK, TTLL4, TXNDC11, TXNDC5, TXNDC9, TYMS, UBXN8, UFM1, UGGT1, UPK1B, VRK1, WDHD1, WDR36, WNT10A, XPNPEP1, ZBED4, ZBP1, ZNF124, ZNF214,
ZUP1, ZWILCH, ZWINT

Transcription factor: ZNF215 (zinc finger protein 215)
